Set: KEAP1
Species: Homo sapiens
Database: Harmonizome dataset Pathway Commons Protein-Protein Interactions
Description: kelch-like ECH-associated protein 1. This gene encodes a protein containing KELCH-1 like domains, as well as a BTB/POZ domain. Kelch-like ECH-associated protein 1 interacts with NF-E2-related factor 2 in a redox-sensitive manner and the dissociation of the proteins in the cytoplasm is followed by transportation of NF-E2-related factor 2 to the nucleus. This interaction results in the expression of the catalytic subunit of gamma-glutamylcysteine synthetase. Two alternatively spliced transcript variants encoding the same isoform have been found for this gene. [provided by RefSeq, Jul 2008] (NCBI Entrez Gene Database, 9817)
Link: http://www.ncbi.nlm.nih.gov/gene/9817
Set type: interacting protein
Association: protein-protein associations from low-throughput or high-throughput protein-protein interaction data
Measurement: association by data aggregation

Genes (1029):
HSPA8, ARCN1, IMPDH2, MIF, MCM6, GTF2I, TGM1, SNRPA, NEK9, KRT6C, NEK1, RPL30, BLMH, INA, GET4, RFC4, SSB, MRE11, RPL37A, CPSF6, BRIX1, CTBP1, HSP90AB1, PLRG1, HSPA9,
DOK7, COX11, PCBP1, MTREX, HNRNPM, KRT33B, PRPH, RANGAP1, NUP42, TRIM28, DCD, RPN1, ALDH18A1, PKP1, VSIG8, IQSEC1, LGALS3BP, RPL23, GRWD1, H3-5, ETF1, XIAP, GRSF1, CPSF1, DDX21,
GMDS, SARS2, PRDX1, PRKAR1A, MPHOSPH9, EEF1B2, ALYREF, TUT4, DNAJA1, POTEF, KRT24, RPLP2, LTV1, SRRM2, SEC61A1, SSX2IP, RBMXL2, RPS10, HIVEP1, LLGL1, PCBP2, RO60, ALDOA, SEC24B, TRIM21,
IKBKG, SEC24C, RPS15A, POLR1C, POF1B, RAD50, YWHAE, EIF5A, MTHFD1, NUP88, LAGE3, SET, E2F1, TSC22D4, KLHL12, CTSD, NAP1L1, EFTUD2, SNRPB, HACD3, XRCC5, PABPN1, YWHAB, KRT82, HPRT1,
KCTD6, DNAJC7, ALDH9A1, QPCT, CAT, TUBB2A, BBS1, RCBTB1, ZNF24, F8, DDX1, SPTBN1, TUBA1A, TOP1, ACOX1, RABGAP1, PURA, KIAA0930, ERCC4, TCP1, STRN4, SF3B1, DCAF1, CCT6A, KHDRBS1,
PRKAG1, RPLP0, NCBP1, RUVBL1, RAB3GAP2, NBR1, KRT10, NUP210, HNRNPUL2, RPTN, KRT31, KRT75, TAGLN2, RBM45, APC, BTRC, MSH2, DHX57, CALR, ATG4A, DDIT3, NUP153, HSP90AA2P, WDR11, IQGAP2,
RPS3, CTTNBP2, AP2B1, SERPINA1, DNAAF4, MAP1LC3C, CCT5, POLR1A, RBX1, PRPF6, TSC22D2, HSPE1, TBC1D15, RBBP4, STRN, KCNH2, SAV1, ZNF510, PGAM2, DHX15, SERPINH1, POFUT2, DLST, ZRANB1, CLU,
KARS1, HSD17B10, HNRNPH1, MATR3, HNRNPR, DPF2, RPS4X, ATP5PO, CLINT1, MCM7, SRSF2, AHCY, PDXK, DOK1, DARS1, SNRPC, SLX4, GSTP1, PRPF39, RBM15, YWHAZ, SAFB, CCT2, HSPA4, ELAVL1,
RPS9, SF3B3, SERPINB4, MAP1A, AHSA1, BAD, HNRNPC, CBR3, ZC3HAV1L, KRT27, F7, TSR1, DKC1, KRT9, DYNC1H1, KBTBD6, MCMBP, IRGQ, SAMHD1, KRT4, PLOD1, TUBB1, PRKACA, ARG1, DHX36,
STIP1, FLCN, ATG5, CSNK2A2, PPP2R2B, SNRNP70, MARK2, NUP214, HNRNPH3, TARDBP, SDHB, DIP2B, PDIA3, MYH9, AHCYL1, RPL38, RPF2, AGO1, IRF1, KPNA3, THOC6, ATG2A, RRS1, ACTN1, RPL10A,
ARF1, EXOSC1, AGO2, NUDCD3, CSNK2A1, MAP1LC3B, BCAS2, RBM34, MAT2A, OSBPL9, HNRNPA1, CYP2C8, PPP2R1A, NONO, SASS6, EEF2, LDHA, DSP, SF3B4, PFN1, EXOSC3, HNRNPA0, BEND5, KRT85, HNRNPF,
CLIC1, ALDOC, NIP7, SERPINB5, NDUFS2, LETM2, EEF1G, AMPD1, GSN, SLC25A3, H2AC4, MCCC2, AIFM1, PSME3, GABARAPL2, AMOT, TCEAL1, ATP5F1B, H1-2, GARS1, HSPA6, RPL36, RFC2, ANXA7, SYNCRIP,
ECH1, BLOC1S5, PABPC1, WBP2, RPL18A, RAB15, S100A11, APOBEC3B, RPL5, TP53, POTEI, CUL3, BCL2L1, FBXO45, IQCB1, ZC3H4, P4HB, GFAP, RPL31, BAG4, HNRNPK, RBM22, PPIA, PRKCI, MYBBP1A,
TECPR2, MYL6, RAE1, TAF15, LSM2, KPNA2, RPS17, HIVEP2, IKBKB, PRKCZ, G3BP1, DDX20, TSLIG3A, SIPA1L1, NFKB1, KYAT3, CHD4, RAB3GAP1, SNRPE, CRKL, TERF1, SLC25A5, UNC80, TUBA3C, GPI,
SQSTM1, TUBA4A, TMC1, LRRC47, RPL4, NRF1, PPP3CB, NUCLEOLIN, RPL19, GIGYF2, FKBPL, RTCB, RPL12, SLK, RBM14, PHB2, EXOSC4, HAT1, ASPH, CSTA, GYS2, RASSF1, COPG1, ANKFY1, YBX1,
WDR45B, CDSN, SLX4IP, AARSD1, EIF5A2, RPL13, ACTB, CHUK, MYC, DLAT, SNRPD1, RPS24, AGL, RB1CC1, UBR5, RANBP2, ALB, RCC2, TENM3, PYGL, MYCBP2, RAB39A, U2AF1, GUCY2F, TFG,
RPL26L1, TRA2A, FAM91A1, HP1BP3, MAD2L1, KRT3, SLC25A6, EXOSC2, CDK4, MYO1C, OSBPL10, WDR5, MTHFD1L, CKAP4, MRPS11, PARS2, TENT5A, BCL2, POTEJ, FLNA, NFE2L2, STRN3, C8orf33, MOB4, SNRPG,
MAP7D1, DUT, EEF1A1P5, TEX10, NCOA7, RELA, DLD, BCL2L2-PABPN1, EXOSC10, COXFA4, RPS23, TRAF3, FKBP4, KRT13, PKM, RANBP6, TSR2, HLA-B, DDB1, MRPS22, HSP90B1, ERH, RAB7A, CANX, PRMT1,
KBTBD7, H1-10, PWP1, TWNK, CBS, TMX1, XRN2, HSPA4L, SEC24A, RPL13A, CCT4, TUBGCP3, AHCYL2, USP47, SSR4, RPS13, MTAP, KRT78, RBM4B, RPL15, KRT71, LIN7A, AAK1, UBC, H2AZ2,
CFL1, S100A9, DDX3X, PRPF38B, HYOU1, AHNAK, ATAD3B, VIM, PRH2, HNRNPAB, ATG3, RBMX, IPO5, RPLP1, USP7, MAP1LC3A, HNRNPA3, ACAT1, IGF2BP2, H2BC13, DNAJB6, AK4, ATP1A2, NAP1L4, SERPINB2,
PPA1, TTBK2, ATP5MG, SRP14, GLG1, RPL34, DHX9, AAMP, CLPX, BICD2, RPL7, MCM8, MICU1, CDC27, IARS1, RPS5, LUC7L2, NFE2L1, ASPRV1, CSRP2, EMILIN3, PPP1CC, PFAS, DDX27, NUDT16L1,
SPTAN1, RSL1D1, FLG, TRMT2A, TIMM44, PABPC4, HSDL2, RPL23A, MAP4K4, SMARCB1, TRIM45, RDX, KRT6A, SNRPN, TECR, IGHA1, EIF2AK2, PACS1, CTSA, MRPS9, ZCCHC8, ENO2, YWHAQ, EPPK1, KHSRP,
POTEE, COPB1, PCMT1, MOV10, FARSA, RASSF5, NOM1, KLHL2, ACADM, PKN2, DAP3, PRDX2, LARP1, CLTCL1, CTPS1, NIF3L1, ALDH1B1, ATP5F1C, MCM3, LGMN, KRT76, KRT77, PSMB2, EIF4A1, PRPF19,
PRKAR2A, PDHB, ZNF326, RAB11FIP5, GAPDH, TF, RFC5, RPL7L1, IVNS1ABP, RFC1, PRKDC, EPRS1, HSPB1, RAB33B, KRT80, AZGP1, TRIP12, FAM117B, RBM15B, FLG2, TPI1, MDH2, RPL7A, NET1, OGT,
STBD1, ENPP1, GTSE1, PDCD6, IGF2BP1, SPRYD3, PI4K2A, TPR, HNRNPDL, FTSJ3, HSP90AA1, DAZAP1, TUBB4B, FGFR1OP2, TGM3, DSC2, RBBP6, HSPA1B, CHEK1, HSD17B4, GLRX5, TMED10, DOCK7, GABPA, KPNA6,
DGAT2L7P, TCEAL4, MAP1S, H1-0, KPNA4, RPS7, MKLN1, BPTF, GPC4, SAP18, CDC5L, DDOST, MPP2, CTNND1, SSBP1, SUPT16H, TCEAL2, PRMT5, NPM1, HP, MICU2, VDAC2, GTF3C1, SAFB2, ENO1,
STRBP, ILF3, YTHDC2, RPS16, VTN, MAP1B, FNBP1, KRT35, ACTG2, MTDH, PLS3, DDX24, H3C2, ANK2, PDCD6IP, MCM2, KPNA1, NCAPD3, PHGDH, NRDC, KRT17, CAD, S100A8, TMEM160, NUDT21,
PRDX3, FBL, STRIP1, PTBP1, KRT1, FKBP5, ENC1, CDC34, SRSF5, CCT3, STK4, RPS11, GABARAP, DOCK1, NXF1, FASN, POLR2E, RPL14, POLR1B, RBM39, IGHG2, RCN2, SRRT, RPL6, HCFC1,
PPP2CA, IPO7, PRRC2C, NEIL2, ATP6V1G2, TUBA1C, PLEC, GART, U2AF2, CIZ1, ERCC1, CNN3, PSMC3, ATP5F1A, CEP78, PIK3CG, GABARAPL1, SFN, DSC1, CCT8, ABHD10, LRRC15, RNPS1, HNRNPU, MYO6,
NOC3L, RPS20, USP4, KRT73, WDR82, RPL8, MSH6, PFN2, USP11, C18orf32, CTBP2, CLPB, SNRPD3, UBA52, RNMT, FLNC, SMARCA4, GMPS, STRAP, C1QBP, RPL22, SRP9, CUL1, PSMB1, EXOSC9,
DNAJB1, BORA, BUB3, TRIM41, GMPPA, IGKV1-5, EIF4B, H3C15, RAD54L2, FABP5, CAND1, LMNA, TBC1D2B, UBE2O, NKRF, RRP1, SDHA, CTTNBP2NL, XRCC6, ATG4B, RPS25, PRDX6, PEF1, RPS6, TUBB,
PLOD3, HLA-H, EWSR1, SERBP1, SF3A1, GLA, ATP1A1, PAIP2, POLR2A, FBXW11, SNRNP200, RPL10, MYO7A, ZNF638, OSBPL8, HSP90AB2P, NIBAN2, UBA5, XPO1, GYG1, KRT16, CYP4Z2P, DSG4, GNL3, HNRNPUL1,
PCNA, CDC45, CS, ZYX, SLC25A13, S100A16, SERPINB13, CSTB, NIPSNAP2, KRT2, STRIP2, PSMB5, PAICS, PIP, ACTBL2, AMER1, WDR1, RPL10L, VWA8, GTPBP4, ALDH2, EEF1A2, NCOA5, HECTD1, RANBP9,
H2BC21, JUP, DDX5, GRB2, IGF2BP3, RPL27, CLTC, GYS1, FOXK2, CDC25A, CRNN, HSPA7, NUDC, SRSF3, RPS18, MAX, ZC3H18, RAB1A, OFD1, PRKAA1, MMP2, TUBGCP2, HNRNPD, RPS2, YME1L1,
CACYBP, PUF60, LYAR, NIPSNAP1, H4C6, GM2A, CARM1, SNRNP27, NEDD4, OAT, TRAP1, WRNIP1, HSPA1L, TIAL1, HADHA, TAF1, RPS19, FNIP1, HSPA5, MARS1, CHTOP, MTPN, SERPINB3, KRT6B, PRKCSH,
TRMT61B, G3BP2, MYO1B, SNRPF, NME1, HSPH1, MYH11, RUVBL2, IPO11, NUP50, ALDH3A2, UBE2R2, PPP2R3A, RPL35A, MCM5, PCM1, RPL3, SRSF10, GCC2, RTRAF, NDUFA5, WDR62, TIA1, HADHB, PSPC1,
DENND3, EEF1A1, MRPL38, EPDR1, EIF6, GTF3C3, CAPZB, SMC1A, H3-3A, CCT7, CLTA, YBX3, RPS8, RPL24, PHB1, SFPQ, RBM28, SEC23A, ATG16L1, RBM12B, IGHM, WDR77, TEFM, NSUN4, MAGED1,
CDC37, EZR, UBE2L3, KRT5, NOP2, DDX17, SRSF11, SRPX, RPL11, PTMA, PDIA6, TNRC6B, U2SURP, SESN1, NEFM, MRPS14, GAR1, DSG1, ANXA4, AGO3, CALML5, PRKCE, RPS14, KRT14, YAE1,
HNRNPA2B1, HERC2, WDFY3, ANXA2, CIRBP, PPP2R1B, ANXA1, PSMC4, SUN2, SRSF1, SMARCC2, GPRASP2, MAZ, GPC6, FLNB, SLMAP, SRSF7, NSMAF, FOXK1, OTUD1, HNRNPH2, SRSF9, SNRPD2, DYNC1LI1, SMARCC1,
CKB, DNAJC10, ACTA2, YTHDF2, HSPD1, FUS, LANCL1, IRS4, FTO, DPP3, MCM4, HNRNPCL1, ACACA, H3-4, PRDX4, MAP4, TXN, PCBD1, TUFM, NUDT1, RBM3, TMLHE, NACA, BCKDHA, LGALS7B,
TIMM50, FAU, COA6, DHX8, ILF2, RPL21, SRSF4, SEC23B, FYCO1, COPS4, ATG7, EBNA1BP2, IGLC1, RPL18, CUL2, RPL28, MCM9, KRT79, CALML3, SEC63, DHX30, PGK1, PSMA6, SESN2, HNRNPL,
STK3, PEBP1, YLPM1, PGAM5
